Organism: Mus musculus
Source: Alliance of Genome Resources disease annotations
Evidence codes: IEA electronic annotation

Associated genes (1):
- Mrps28 (mitochondrial ribosomal protein S28): implicated via orthology, IEA based on MRPS28 (Hsa)

Disease: combined oxidative phosphorylation deficiency 47
A combined oxidative phosphorylation deficiency that has material basis in homozygous or compound heterozygous mutation in the MRPS28 gene on chromosome 8q21.13.
Identifier: DOID:0112114
Synonyms: COXPD47
Parent terms: is a autosomal recessive disease; is a combined oxidative phosphorylation deficiency
